Organism: Mus musculus
Source: Enrichr library MGI Mammalian Phenotype Level 4 2024
Set type: genes associated with a phenotype
Resource: http://www.informatics.jax.org/

Genes (45):
- Chd2 (chromodomain helicase DNA binding protein 2)
- Cftr (CF transmembrane conductance regulator)
- Aprt (adenine phosphoribosyl transferase)
- Sox18 (SRY (sex determining region Y)-box 18)
- Zbtb20 (zinc finger and BTB domain containing 20)
- Atp8a2 (ATPase, aminophospholipid transporter-like, class I, type 8A, member 2)
- Ift88 (intraflagellar transport 88)
- Atp7b (ATPase, copper transporting, beta polypeptide)
- Elovl3 (ELOVL fatty acid elongase 3)
- Tbk1 (TANK-binding kinase 1)
- Fgf7 (fibroblast growth factor 7)
- Barx2 (BarH-like homeobox 2)
- Krt31 (keratin 31)
- Mapt (microtubule-associated protein tau)
- Sgsh (N-sulfoglucosamine sulfohydrolase (sulfamidase))
- Lpin1 (lipin 1)
- Tgfa (transforming growth factor alpha)
- Tgfb1 (transforming growth factor, beta 1)
- Egfr (epidermal growth factor receptor)
- Lactb2 (lactamase, beta 2)
- Relb (Relb proto-oncogene, NFKB subunit)
- Ctsa (cathepsin A)
- Ctsc (cathepsin C)
- Jam3 (junction adhesion molecule 3)
- Pkp3 (plakophilin 3)
- Sack1h (scaffolding CK1 anchoring protein H)
- Dsc1 (desmocollin 1)
- Reln (reelin)
- Snap25 (synaptosomal-associated protein 25)
- Nfkb2 (nuclear factor of kappa light polypeptide gene enhancer in B cells 2, p49/p100)
- Aga (aspartylglucosaminidase)
- Cacna1a (calcium channel, voltage-dependent, P/Q type, alpha 1A subunit)
- Lrig1 (leucine-rich repeats and immunoglobulin-like domains 1)
- Idua (iduronidase, alpha-L)
- Drd1 (dopamine receptor D1)
- Naglu (alpha-N-acetylglucosaminidase (Sanfilippo disease IIIB))
- Nsun2 (NOL1/NOP2/Sun domain family member 2)
- Mecp2 (methyl CpG binding protein 2)
- Mrpl3 (mitochondrial ribosomal protein L3)
- GULOP
- Aars1 (alanyl-tRNA synthetase 1)
- Dsp (desmoplakin)
- Nsdhl (NAD(P) dependent steroid dehydrogenase-like)
- Prss8 (serine protease 8 (prostasin))
- Lmna (lamin A)

Gene set: Disheveled Coat MP:0001511
